Phenotype: Periungual erythema
Species: Homo sapiens
Database: Human Phenotype Ontology gene annotations
Description: Erythema (redness of the skin caused by hyperemia in superficial capillaries) in the region surrounding a fingernail or toe nail.
Identifier: HP:0033425
Parent terms: is a Abnormal periungual morphology

Genes with this phenotype in their diseases (6):
- FCGR2B (Fc gamma receptor IIb): systemic lupus erythematosus (OMIM:152700, 5/57)
- TREX1 (three prime repair exonuclease 1): systemic lupus erythematosus (OMIM:152700, 5/57)
- STING1 (stimulator of interferon response cGAMP interactor 1): STING-associated vasculopathy with onset in infancy (OMIM:615934, 3/3)
- FCGR2A (Fc gamma receptor IIa): systemic lupus erythematosus (OMIM:152700, 5/57)
- MBTPS2 (membrane bound transcription factor peptidase, site 2): IFAP syndrome 1, with or without BRESHECK syndrome (OMIM:308205, 1/13)
- DNASE1 (deoxyribonuclease 1): systemic lupus erythematosus (OMIM:152700, 5/57)
